Relations of Homo sapiens PALLD in MSigDB transcription factor motif sets, through Pathway Commons

PALLD has its expression controlled by CEBPA; FOXO4; MEF2A; NR3C1; STAT5A; STAT5B; TCF3.